Transcription factor: FOXM1 (forkhead box M1)
Species: Homo sapiens
Database: ChEA3 tissue library, urinary
Content: genes co-expressed with the factor in samples of this tissue

Co-expressed genes (300):
NCAPD2, CDCA8, NCAPH, KIFC1, MYBL2, RAD54L, GTSE1, KIF2C, TUBG1, PLK1, KIF20A, CKAP2L, CENPO, SNRNP200, BUB1, ZWINT, STIL, LMNB2, CHAF1A, TPX2, NUP62, CDCA5, HROB, DNMT1, TROAP,
SMPD4, LMNB1, KIF4A, TRIP13, INCENP, NCAPG2, SAP130, UBQLN4, CDC25C, KHSRP, SKA3, TUBB, RACGAP1, TACC3, KPNA2, DCLRE1B, PRR11, CCNF, MCM10, CDC20, CCNA2, SSRP1, PIP5K1A, SF3A1, TYMS,
PRC1, RANGAP1, RUMY2, NCAPG, CDKN2C, ASF1B, ORC1, NUP188, CEP85, ENTREP3, KIF11, ERCC2, AURKA, RUMY3, DTL, BYSL, WBP11, CDCA3, RHNO1, TIMELESS, KNSTRN, CLSPN, CENPA, DNAAF5, CKAP2,
NCAPD3, HJURP, SF3B4, FEN1, EFTUD2, SLC10A4, POC1A, PSMC3IP, HMGB2, IQGAP3, TCF19, PKN3, PSRC1, ARHGAP11A, LHX2, BIRC5, ESPL1, MELK, RAET1K, UBE2S, CCT3, BORA, PRCC, NUSAP1, KIF24,
PSMB2, NUP153, STIP1, NEIL3, TRAIP, PSMD3, NUF2, CDC6, CKAP5, USP39, CENPU, CCNB1, ILF2, MASTL, RRM1, CDKN3, NDC80, NT5DC2, KPNB1, RRM2, PA2G4, PPM1G, PTBP1, CTPS1, RFC2,
HNRNPUL1, NOLC1, PLK4, MPP2, RP11-364B14.3, CCNB2, RUMY4, SF3A3, CDC45, TCOF1, CDCA2, RAD51, SUPT16H, UHRF1, RPA1, CDC25A, TEAD4, POLA2, C9orf40, SAE1, TTK, YBX1, NOP2, NEMP1, PPP2R5D,
CCT5, PAICS, UBE2C, FSD1, RCC1, MCM2, HDGF, MTFR2, DROSHA, DHFR, CENPI, TUBA1B, CDCA4, HMGN2, TFDP1, MCM6, XRCC6, RNASEH2A, PBK, HMMR, RHOQP1, AURKB, KIF18A, NDC1, TK1,
SACK1D, TENM3, ESX1, RAD51AP1, RFC5, CKS1B, MDC1, HNRNPD, CAD, TOP2A, BCL2L12, EIF4G1, TAF5, MCM5, DDIAS, RUVBL2, LRRC46, KIF23, ABCF1, MCM4, FBXO5, HNRNPAB, RAVER1, UBAP2L, TTLL4,
SPINDOC, SMC4, TUBB4B, FARSB, CEP55, SNRPA, NAT10, LRRC59, EIF5A, C4orf46, TUBB8B, ERCC6L, IPO4, SMG5, EXOSC10, SETD1A, ELOVL2, CDK1, RUMY1, THOP1, CAND2, GAPDH, MED1, DLX4, SGTA,
DAXX, CENPQ, NOC2L, PRMT5, KMT5A, CDT1, RNF40, TMEM201, MAP6D1, SV2A, CIP2A, MCMBP, FBL, CDC7, E2F8, DEPDC1, MYOD1, FANCI, SKA2, NSUN2, ELK1, MKX, TOP3A, SIGMAR1, KIF14,
CSE1L, CDK2, POLR3A, PLAAT1, ALYREF, MCM3, BARHL2, TARS2, EIF4A3, PARP1, OTX1, RDM1, WDHD1, KIF15, NABP2, MCM7, CARM1, GINS1, MCIDAS, CDC23, FOXK2, NMT1, TOE1, FOXRED2, GRK6,
ZBTB12, UBE2T, UNG, ZC3H18, TAF15, IGF2BP1, HCFC1, DEK, SAC3D1, MAD2L1, ICMT, MRPL9, SHCBP1, GPRIN1, E2F7, GBX1, CNOT9, TIGD3, BUB1B, CEP72, TPGS2, ZNF689, NUP205, EXO1, LIN9
